# Spinal Cord Injury

Organism: Mus musculus
Source: miEAA, miRPathDB WikiPathways mature

microRNAs (12):
- mmu-miR-146a-5p
- mmu-miR-182-3p
- mmu-miR-203-5p
- mmu-miR-29a-3p
- mmu-miR-29b-2-5p
- mmu-miR-33-3p
- mmu-miR-382-3p
- mmu-miR-410-5p
- mmu-miR-6380
- mmu-miR-676-3p
- mmu-miR-7578
- mmu-miR-872-5p
